preribosome binding (GO:1990275)
Homo sapiens, miEAA, GO Annotations indirect mature

microRNAs (169):
hsa-let-7b-5p, hsa-miR-1-3p, hsa-miR-101-5p, hsa-miR-103a-3p, hsa-miR-106a-3p, hsa-miR-1182, hsa-miR-122-5p, hsa-miR-1224-3p, hsa-miR-1245b-3p, hsa-miR-1257, hsa-miR-125a-3p, hsa-miR-125a-5p, hsa-miR-125b-5p, hsa-miR-1260a, hsa-miR-1260b, hsa-miR-1264, hsa-miR-1273h-5p, hsa-miR-1286, hsa-miR-1293, hsa-miR-1304-3p, hsa-miR-130a-3p, hsa-miR-130b-3p, hsa-miR-1343-5p, hsa-miR-137-3p, hsa-miR-138-5p,
hsa-miR-146a-3p, hsa-miR-1470, hsa-miR-149-3p, hsa-miR-15a-5p, hsa-miR-15b-5p, hsa-miR-16-5p, hsa-miR-186-5p, hsa-miR-188-5p, hsa-miR-195-5p, hsa-miR-202-5p, hsa-miR-2110, hsa-miR-216a-5p, hsa-miR-2276-3p, hsa-miR-24-3p, hsa-miR-2467-5p, hsa-miR-25-3p, hsa-miR-26b-5p, hsa-miR-301a-3p, hsa-miR-301b-3p, hsa-miR-30b-3p, hsa-miR-30c-1-3p, hsa-miR-30c-2-3p, hsa-miR-3120-5p, hsa-miR-3121-5p, hsa-miR-3122,
hsa-miR-3123, hsa-miR-3135b, hsa-miR-3150a-3p, hsa-miR-3151-3p, hsa-miR-3175, hsa-miR-3192-3p, hsa-miR-340-3p, hsa-miR-345-3p, hsa-miR-363-5p, hsa-miR-3652, hsa-miR-3666, hsa-miR-3689a-3p, hsa-miR-3689b-3p, hsa-miR-3689c, hsa-miR-375-3p, hsa-miR-378j, hsa-miR-383-3p, hsa-miR-3913-3p, hsa-miR-3913-5p, hsa-miR-3919, hsa-miR-3934-3p, hsa-miR-3934-5p, hsa-miR-3942-3p, hsa-miR-424-5p, hsa-miR-4284,
hsa-miR-4293, hsa-miR-4295, hsa-miR-4319, hsa-miR-4430, hsa-miR-4469, hsa-miR-4483, hsa-miR-450a-1-3p, hsa-miR-450a-2-3p, hsa-miR-4524a-5p, hsa-miR-4524b-5p, hsa-miR-454-3p, hsa-miR-4667-3p, hsa-miR-4683, hsa-miR-4693-3p, hsa-miR-4715-3p, hsa-miR-4722-5p, hsa-miR-4727-5p, hsa-miR-4728-5p, hsa-miR-4732-3p, hsa-miR-4756-3p, hsa-miR-4762-3p, hsa-miR-4769-3p, hsa-miR-4782-5p, hsa-miR-489-3p, hsa-miR-497-5p,
hsa-miR-503-5p, hsa-miR-504-3p, hsa-miR-5100, hsa-miR-526b-5p, hsa-miR-545-3p, hsa-miR-548aj-5p, hsa-miR-548ao-5p, hsa-miR-548ax, hsa-miR-548f-5p, hsa-miR-548g-5p, hsa-miR-548p, hsa-miR-548x-5p, hsa-miR-5585-5p, hsa-miR-562, hsa-miR-5706, hsa-miR-589-3p, hsa-miR-635, hsa-miR-646, hsa-miR-6511b-5p, hsa-miR-6513-5p, hsa-miR-6516-5p, hsa-miR-670-5p, hsa-miR-6719-3p, hsa-miR-6729-3p, hsa-miR-6736-3p,
hsa-miR-6745, hsa-miR-6748-5p, hsa-miR-6756-5p, hsa-miR-6763-5p, hsa-miR-6766-5p, hsa-miR-6769a-5p, hsa-miR-6769b-5p, hsa-miR-6772-3p, hsa-miR-6774-5p, hsa-miR-6779-5p, hsa-miR-6780a-5p, hsa-miR-6785-5p, hsa-miR-6787-3p, hsa-miR-6788-5p, hsa-miR-6799-5p, hsa-miR-6810-5p, hsa-miR-6811-5p, hsa-miR-6817-5p, hsa-miR-6825-5p, hsa-miR-6827-3p, hsa-miR-6838-5p, hsa-miR-6839-5p, hsa-miR-6845-3p, hsa-miR-6849-3p, hsa-miR-6857-5p,
hsa-miR-6866-3p, hsa-miR-6870-3p, hsa-miR-6883-5p, hsa-miR-6888-3p, hsa-miR-6890-3p, hsa-miR-6895-3p, hsa-miR-7106-3p, hsa-miR-7106-5p, hsa-miR-7161-3p, hsa-miR-764, hsa-miR-7977, hsa-miR-8066, hsa-miR-873-5p, hsa-miR-877-3p, hsa-miR-887-5p, hsa-miR-892c-5p, hsa-miR-92a-1-5p, hsa-miR-92a-3p, hsa-miR-939-5p
